# neural retina

Organism: Homo sapiens
Source: Harmonizome dataset TISSUES Text-mining Tissue Protein Expression Evidence Scores
Set type: tissue
Association: protein-tissue associations from automated text-mining of biomedical literature
Measurement: association by text-mining

Layer of nerve cells in the retina, embryologically part of the brain. The incoming light passes through nerve-fibres and intermediary nerve cells of the neural retina, before encountering the light-sensitive rods and cones at the interface between neural retina and the pigmented retinal epithelium. (BRENDA Tissue and Enzyme Source Ontology, BTO_0000929)

Genes (305):
RHO, GLUL, VSX2, RBP3, NRL, CRX, PAX6, OTX2, VAX2, RLBP1, LGTN, ATOH7, SLC16A8, CRYGS, MITF, CDH2, OTX1, FIZ1, SIX6, WNT2B, VAX1, FGF2, IMPG1, FGF1, CCDC126,
MNX1, SIX3, IMPG2, CHPF, VSX1, MAF, RPE65, PAX2, SLC16A3, FRMD7, CDH4, CRB1, RCVRN, NES, KCNJ10, CLDN20, POU4F2, RDH8, TBX5, ISL1, SLC25A33, RGR, PDAP1, ZC3H11A, SH3BP4,
ADAMTSL4, SHH, FGF8, CA2, MIP, NEUROD1, ROM1, BMP4, SOX2, B4GALNT1, GFAP, ATOH8, BMP7, ARL4D, CDH7, EYA2, ACAD9, AQP4, NCAN, TFEC, CNNM4, FOXI2, EYS, IGSF8, RBP1,
ASMT, CDH19, SAG, SIN3B, AQP6, RPL30, CLMN, EMX1, RAX, NOTCH1, LHX2, FGF9, MSX1, ORC3, ABCA4, FGFR1, VEGFA, MERTK, ALDH1A2, OPN1LW, HEXD, CACTIN, TFAP2A, PCDH19, SRC,
LYPLAL1, ASCL1, BEST1, TJP1, TJP3, EMX2, ESCO1, CRYAA, MYBL1, LHX1, CLRN1, NPAS2, NGF, NR2E3, DDX39A, BSG, B3GALT4, CDH10, ST8SIA6, SLC46A1, PTBP3, NDP, AANAT, TYR, FOLR1,
ERF, EYA3, CDH6, IGF1, NCAM1, AQP9, OPN5, MARCKS, SIX4, KCNJ14, DNAH8, GPM6A, CYP26C1, AQP12A, CNTF, ETFA, CYP26B1, CD44, NOG, P2RY2, IRX4, AKR1B1, CMC1, PAX3, NR3C1,
GRK1, MSTO1, KIF2A, PITPNM1, GLB1, MT4, CNTN4, CPT1C, CA14, DES, NAGA, COL13A1, PTF1A, PRCD, TFR2, HJV, TEAD4, EPHA6, NEUROG2, BSX, RDH10, WNT3A, LHX5, CDS2, LPCAT1,
NTF3, PARD6A, TF, DACH1, NEUROD4, FOXN4, SLC15A3, AQP11, FTL, LRAT, MSX2, RPSA, FTH1, IHH, MPDZ, COL9A1, RB1, CRY2, H3C13, H3C15, H3C14, CLIC4, BASP1, RXRG, CFH,
SFRP2, EFHD1, RPE, GRM6, RS1, MLXIPL, PCDH10, F13B, SLC15A4, FZD1, TMPRSS6, CYP26A1, OCLN, RGPD3, NEUROG1, MARCKSL1, CMKLR2, DKK1, ENGASE, GJA1, IGFBP6, CDH8, GUCA2A, HCFC1, POU5F1B,
DLL3, TECTA, RTKN, FZD8, VCAN, GNPTAB, NTM, FGFR2, SNAP91, COL11A2, CEP290, GJA8, CALB2, CRYBB2, MSI1, PICALM, EPHB2, PDE6B, SUFU, MCAM, TXN, SERPINF1, MYB, FZD5, FOS,
CALM2, CALM3, MTNR1A, ALDH1A3, CALM1, VASH1, RDH5, INTS11, KCNJ2, NRN1, BACE2, HES5, CTNND1, TNFRSF19, MTNR1B, PCDH15, LINGO1, ZIC3, GJB6, FZD10, NGFR, CALR, PTBP2, KCNQ5, PLVAP,
CRY1, COL11A2P1, GLI2, PALS1, RCOR1, POU5F1, PCNA, OPN4, INS, BFSP2, ST8SIA4, COL4A2, TFEB, NTN1, HSD17B10, KLF4, YARS1, SLC38A1, GHR, HMX2, BDNF, ZKSCAN7, MT1A, RANBP2, CBS,
NR2F1, RHOD, BMPR2, FST, HINT1
